Gene list: fructose 2,6-bisphosphate metabolic process (GO:0006003)
Species: Danio rerio
Database: FishEnrichr library GO Biological Process 2018
Set type: genes annotated to a Gene Ontology biological process

Genes (9):
pfkfb1, pfkfb2a, pfkfb2b, pfkfb3, pfkfb4a, pfkfb4b, si:dkey-96f10, tigara, tigarb
